Organism: Homo sapiens
Source: Harmonizome dataset Tabula Sapiens Gene-Cell Associations
Set type: cell type
Association: gene-cell type associations by differential expression of gene across cell types
Measurement: gene expression by RNA-seq

Genes (100):
MT3 RRH ABHD12B CRABP1 SIX3 SLITRK2 TTC9B LHX2 GPR37 OPN1SW GFAP FAM237B CLVS2 UNC5A ATCAY NPFFR1 KCNJ10 VAT1L GPM6A MSTN MYO3A HMX1 NR2E1 NDP STMN4
RGR GPM6B FABP7 LRTM1 FRZB GABRG2 GRM6 GNG13 AMER2 RLBP1 B3GAT1 SIX6 SLN CTNNA2 NRSN1 PMP2 OTOG GPR158 VSX2 KIF5A TMEM221 GABRG1 SEC14L3 CYP26A1 PLEKHB1
SCRT1 ELAVL3 AANAT NKAIN2 GNB3 CLRN1 JAKMIP1 RGS8 CACNG2 MAB21L1 TCEAL6 LRIT3 COL4A3 GPR37L1 ZNF536 NRL UNC119 GABRA1 PDE6C GABRG3 FRRS1L PRCD GPR179 GNG3 GNAT2
DPYSL5 CACNA1F SYT1 GUCA1B RIMS2 ROM1 PAPPA2 UNC80 FAM169A DRD4 KIF1A RIT2 COL9A2 TTYH1 LHX3 UBAP1L SYP GRIK3 GATB TRIM67 KLHDC8A NPVF CRX NNAT DIRAS2

Gene set: Eye-muller cell
muller cell from eye associated with CL_0000636 (Tabula Sapiens)
